Gene list: Fibrosing alveolitis
Species: Homo sapiens
Database: Enrichr library Rare Diseases AutoRIF ARCHS4 Predictions
Set type: genes associated with a disease
Resource: https://amp.pharm.mssm.edu/geneshot/

Genes (200):
ABCC1 ABCD1 ACP2 ACP5 ACSL1 ADORA2A AMPD3 ANPEP ANXA11 AP5B1 ARAP1 ARHGAP31 ARHGEF11 ARHGEF2 ATP13A3 BCL3 C1QA C1QC C3AR1 CAPG CAPZB CCR1 CCR5 CCRL2 CD14
CD163 CD274 CD4 CD40 CD68 CEBPB CHMP4B CHPF2 CLCF1 CMKLR1 CREG1 CSF1R CTSA CTSB CTSD CTSH CTSL CTSZ CXCL16 CXCL3 CYP1B1 DHX58 DRAM1 EHBP1L1 EHD1
ELF4 ELL EMILIN2 ENG FAM20C FCGRT FLVCR2 FOSL2 FTH1 FTL FURIN GAA GAK GBP2 GNAI2 GNS GPR84 GRAMD1A GRINA GRN HCK HELZ2 HEXB ICAM1 IER3
IFI30 IFNGR2 IGF2R IL10RA IL13RA1 IL1B IL1RN IRAK2 ISY1-RAB43 LACTB LAMP1 LASP1 LGALS9 LGMN LHFPL2 LILRB2 LILRB4 LILRB5 LITAF LRP1 LRP10 MAN2B1 MAP2K3 MAPKAPK2 METRNL
MGAT1 MMP14 MMP19 MMP9 MOB3C MSC MVP MYH9 MYO9B NAGLU NFKB1 NFKB2 NFKBIE NINJ1 NPC2 NPL NUCB1 OGFR OSCAR PDCD1LG2 PFKFB3 PIK3R5 PILRA PIM3 PLAUR
PLEKHM2 PLEKHO2 PLXND1 PML PNPLA6 PPARD PPP1R18 PRKCD PSAP PTGS2 PTPN1 PXDC1 RAB20 RAB35 RAB5C RAB7B RAPGEF1 RELB RIPK1 RNASE1 RNF19B SBNO2 SDF4 SERPINB8 SIGLEC1
SIGLEC9 SIRPA SLAMF7 SLC15A3 SLC2A6 SLC43A2 SNX9 SOCS3 SOD2 SPHK1 SPI1 SPSB1 SQOR SRC STAB1 STX11 TBC1D2B TCIRG1 TFE3 TGFB1 TGOLN2 TICAM1 TLN1 TLR2 TMBIM1
TMEM127 TMEM51 TNFAIP2 TNFRSF14 TNFRSF1A TNFRSF1B TNIP1 TNS3 TOM1 TPP1 TRAF1 TRIM25 TRIP10 TSPAN4 TYMP UNC93B1 USP12 VASP VSIG4 WDR1 WDR81 ZC3H12A ZDHHC5 ZNFX1 ZYX
